Organism: Mus musculus
Source: miEAA, miRWalk GO mature

microRNAs (1):
- mmu-miR-7b-5p

microRNA set: GO0004308 exo alpha sialidase activity
